microRNA set: negative regulation of double-strand break repair (GO:2000780)
Species: Homo sapiens
Database: miEAA, GO Annotations indirect mature

microRNAs (134):
hsa-miR-33a-5p, hsa-miR-6816-5p, hsa-miR-542-3p, hsa-miR-6743-3p, hsa-miR-6722-3p, hsa-miR-3941, hsa-miR-3619-3p, hsa-miR-18a-3p, hsa-miR-2392, hsa-miR-214-3p, hsa-miR-6836-5p, hsa-miR-15a-5p, hsa-miR-1185-5p, hsa-miR-362-3p, hsa-miR-125a-5p, hsa-miR-16-5p, hsa-miR-215-5p, hsa-miR-4271, hsa-miR-5003-5p, hsa-miR-4257, hsa-miR-149-5p, hsa-miR-143-5p, hsa-miR-3605-5p, hsa-miR-7-2-3p, hsa-miR-1193,
hsa-miR-7854-3p, hsa-miR-93-5p, hsa-miR-15b-5p, hsa-miR-28-5p, hsa-miR-7-1-3p, hsa-miR-93-3p, hsa-miR-6842-5p, hsa-miR-151a-3p, hsa-miR-4313, hsa-miR-21-5p, hsa-miR-663a, hsa-miR-6752-5p, hsa-miR-92a-3p, hsa-miR-8485, hsa-miR-186-5p, hsa-miR-2115-3p, hsa-miR-381-3p, hsa-miR-34a-5p, hsa-miR-7110-5p, hsa-miR-605-3p, hsa-miR-580-3p, hsa-miR-4773, hsa-miR-497-5p, hsa-miR-1909-3p, hsa-miR-583,
hsa-miR-193b-3p, hsa-miR-1-3p, hsa-miR-6126, hsa-miR-4725-3p, hsa-miR-6798-5p, hsa-miR-106b-5p, hsa-miR-6732-5p, hsa-let-7e-5p, hsa-miR-192-5p, hsa-miR-4316, hsa-miR-331-3p, hsa-miR-15a-3p, hsa-miR-33b-3p, hsa-miR-16-1-3p, hsa-miR-30a-5p, hsa-miR-3180-3p, hsa-miR-4706, hsa-miR-195-5p, hsa-miR-484, hsa-miR-1908-5p, hsa-let-7b-5p, hsa-miR-3196, hsa-miR-3180, hsa-miR-466, hsa-miR-4749-5p,
hsa-miR-300, hsa-miR-33b-5p, hsa-miR-1294, hsa-miR-98-3p, hsa-miR-6856-3p, hsa-miR-3943, hsa-miR-629-3p, hsa-miR-548c-3p, hsa-miR-27a-3p, hsa-miR-329-3p, hsa-miR-539-5p, hsa-miR-3179, hsa-miR-17-5p, hsa-miR-4493, hsa-miR-335-5p, hsa-miR-6780b-5p, hsa-miR-4279, hsa-miR-4424, hsa-miR-6793-3p, hsa-miR-6769a-3p, hsa-miR-4504, hsa-miR-1304-3p, hsa-miR-3678-3p, hsa-miR-2467-3p, hsa-miR-124-3p,
hsa-miR-615-3p, hsa-miR-206, hsa-miR-6787-5p, hsa-miR-4682, hsa-miR-6887-3p, hsa-miR-181b-3p, hsa-miR-3154, hsa-miR-4501, hsa-miR-1264, hsa-miR-3679-5p, hsa-miR-4420, hsa-miR-27b-3p, hsa-miR-361-5p, hsa-miR-3185, hsa-miR-181a-5p, hsa-miR-20a-5p, hsa-miR-181b-2-3p, hsa-miR-3944-5p, hsa-miR-708-3p, hsa-miR-6132, hsa-miR-603, hsa-miR-6805-5p, hsa-miR-5687, hsa-miR-3186-5p, hsa-miR-3680-5p,
hsa-miR-22-3p, hsa-miR-210-3p, hsa-miR-519d-3p, hsa-miR-32-5p, hsa-miR-4672, hsa-miR-20b-5p, hsa-miR-3065-5p, hsa-miR-129-5p, hsa-miR-543
